Organism: Caenorhabditis elegans
Source: Gene Ontology annotations
Aspect: biological process
Evidence codes: IBA biological aspect of ancestor; IMP mutant phenotype

Genes annotated directly (4):
- ani-3 (Anillin-like protein 3): involved in, IBA
- ani-2 (Anillin-like protein 2): involved in, IBA
- ani-1 (Anillin-like protein 1): involved in, IMP PMID:15930113; IBA
- rtkn-1 (PH domain-containing protein): involved in, IBA

GO term: septin ring organization
Control of the formation, spatial distribution, and breakdown of the septin ring.
Identifier: GO:0031106
Synonyms: septin ring organisation
Parent terms: is a septin cytoskeleton organization
